Organism: Homo sapiens
Source: miEAA, miRTarBase mature

microRNAs (2):
hsa-miR-124-3p hsa-miR-186-5p

microRNA set: GCSAML
